Organism: Homo sapiens
Source: Harmonizome dataset PFOCR Pathway Figure Associations 2024
Set type: pathway
Association: protein-pathway associations extracted from figures in published literature
Measurement: association by literature curation

Genes (19):
- TK2 (thymidine kinase 2)
- ATM (ATM serine/threonine kinase)
- GART (phosphoribosylglycinamide formyltransferase, phosphoribosylglycinamide synthetase, phosphoribosylaminoimidazole synthetase)
- GMPS (guanosine monophosphate synthase)
- UCK1 (uridine-cytidine kinase 1)
- ATR (ATR checkpoint kinase)
- DHODH (dihydroorotate dehydrogenase (quinone))
- ADSL (adenylosuccinate lyase)
- CAD (carbamoyl-phosphate synthetase 2, aspartate transcarbamylase, and dihydroorotase)
- PNP (purine nucleoside phosphorylase)
- IMPDH1 (inosine monophosphate dehydrogenase 1)
- UCK2 (uridine-cytidine kinase 2)
- IMPDH2 (inosine monophosphate dehydrogenase 2)
- CDA (cytidine deaminase)
- UMPS (uridine monophosphate synthetase)
- DCTD (dCMP deaminase)
- DHFR (dihydrofolate reductase)
- ADA (adenosine deaminase)
- DCK (deoxycytidine kinase)

Gene set: PMC10041518__F1
Biosynthetic pathways for pyrimidine and purine nucleotides, relevant inhibitors and oncogenic regulators (Pathway Figure Optical Character Recognition, )
Study: PMC10041518
Link: https://pfocr.wikipathways.org/figures/PMC10041518__F1.html
